Hot water reflex epilepsy ORPHA:166412
Homo sapiens, Enrichr library Orphanet Augmented 2021

Set type: genes associated with a disease
Resource: http://www.orphadata.org/

Genes (101):
NTN4 EFEMP1 CACNA2D1 MTARC2 AMOTL2 FERMT2 LRP6 SEPTIN10 SGCE ATP1B1 RND3 MAGI1 PTPN21 PFN2 LGR4 SMARCA1 MYO6 EPS8 FARP1 NUAK1 PRICKLE2 NAV2 CNN3 LAMB1 CLDN12
RAI14 EFNB2 FAM149A WWTR1 LIMCH1 PLXNB1 ADCY6 YAP1 PARVA DENND2B TJP1 TMEM47 RBFOX2 TSPAN12 PARD3B LURAP1L FAT1 SH3D19 MYO1B MPDZ DST RGMB SLC1A1 NCKAP1 PLOD2
SHROOM3 HSPA12A APBB2 FLRT3 DDAH1 SGCB TANC1 KIAA1217 KCNK1 LIFR TRIM2 PLS3 ENAH LYPD6 LRIG3 PTPRG KITLG SLC44A3 NR2F1 SCARA3 CEP170B ZFYVE9 GOLM1 UNC13B NR2F2
EGFR PTPRK PTPRF COL12A1 ERRFI1 SYBU TSPAN6 GNG12 CADPS2 CCN1 SNX7 NFIB GAREM1 EPB41L1 WASL SYT7 ADGRL2 CAP2 SOX9 TEAD1 CPE EPB41L4B LARP6 DAB2IP MID1
BCAR1
